Organism: Aspergillus nidulans FGSC A4
Source: Gene Ontology annotations
Aspect: molecular function
Evidence codes: IBA biological aspect of ancestor; IEA electronic annotation

Genes annotated directly (1):
- ANIA_01198 (glycine decarboxylase subunit T): enables, IBA; IEA

GO term: aminomethyltransferase activity
Catalysis of the reaction: N(6)-[(R)-S(8)-aminomethyldihydrolipoyl]-L-lysyl-[protein] + (6S)-5,6,7,8-tetrahydrofolate = N(6)-[(R)-dihydrolipoyl]-L-lysyl-[protein] + (6R)-5,10-methylene-5,6,7,8-tetrahydrofolate + NH4+.
Identifier: GO:0004047
Parent terms: is a hydroxymethyl-, formyl- and related transferase activity
